Transcription factor: ARHGAP35 (Rho GTPase activating protein 35)
Species: Homo sapiens
Database: ChEA3 tissue library, colon
Content: genes co-expressed with the factor in samples of this tissue

Co-expressed genes (300):
ANKIB1, TCF20, LRP6, ARHGEF12, ASAP2, KIF1B, TRIP12, OSBP, ROCK2, UTP14C, GSK3B, DYNC1H1, CDYL, KLHDC10, CDC42BPA, ZNF106, RALGAPB, CLTC, KDM3B, STRN, FAM20B, TTC3, BPNT2, LMTK2, FAM199X,
CUL3, NSD1, BLTP2, MAP4K3, TJP1, PALS1, HECTD1, LNX2, MSH3, RANBP2, TRIP11, TCAF1, ARFGEF2, MED13, CNOT1, NCKAP1, DDI2, G3BP2, RSF1, ZFYVE9, ATP13A3, UBE3A, ARHGAP21, ESYT2, CAPRIN1,
ECPAS, TMEM245, DLG1, SNX30, ZCCHC14, RAB3GAP2, RAD50, PARD3, UHMK1, CCDC85C, PAFAH1B1, CDK12, CDK13, AGGF1, SYNJ2, GOLGA4, TASOR, RAB22A, ATAD1, AFF4, PDS5A, KIAA0232, CHD8, CPD, USP12,
PAPOLA, DNAJC21, ZFP91, KTN1, AP1G1, STAG1, BLTP3B, SNX25, WAPL, MED14, YY1, ZBED4, SLC38A1, ATMIN, DLG5, UBR1, INO80, PKP4, PPP4R2, MAN2A1, SCARB2, ASB7, DSP, CRK, RC3H2,
OPA1, PIK3C2A, USP47, BAZ1B, CBX5, COPB1, ATE1, DDAH1, CNOT6, DNAJC13, CMTM4, TNPO1, MAP3K2, RYK, PRKAR2A, TMEM181, AKAP11, ZSCAN29, CCDC6, MAPK1, RAB3GAP1, MIB1, ARHGAP5, ZBTB41, CSNK2A2,
NSD2, SPIN1, ASH1L, RBM27, ZNF609, VWA8, PPFIA1, SCYL2, ARHGAP42, PDXK, KPNA4, IPO7, NF1, AC096949.1, USP24, TRIO, SGPL1, TULP4, SP1, ICE1, MLH3, ZNF664, HLCS, SETD2, USP7,
BRWD3, UBE3C, RNF6, PRDM10, ZBED6, ZC3H11A, SHROOM3, SOCS7, PTPN11, SMC3, SPTLC2, PURB, IPO8, DIDO1, ERBIN, TRIM24, LATS1, NIPA1, CDC42BPB, UBE3B, HERC2, EIF4B, CDK19, TNPO3, TNKS2,
PLEKHA8, CEP350, EIF4G3, DOCK1, SBNO1, AL109923.1, KIF21A, UBTD2, NIPBL, NBAS, BRAF, UFL1, LRPPRC, APPL1, GABPA, RTL6, CLPX, FMR1, ZKSCAN1, VPS54, PCYOX1, TOPORS, CASK, ZNF236, FNBP1L,
USP22, OCRL, PTPRF, FKTN, SCAF8, ARFGEF1, TLK2, ZNF623, TOP2B, LCOR, DNM1L, ZNF12, BIVM-ERCC5, AFDN, TEAD1, MFHAS1, LNPK, RBAK, PDZD8, ARPP19, VPS41, MAGI3, GLUD1, LARP1, EXOC5,
PPP1CC, SLC30A1, KDM5A, ABCB10, AHCYL1, RLIM, MTPN, KAT14, YAP1, RASA1, STARD7, GAREM1, ZNF318, ZHX1, CUL4A, CTNNA1, DMXL1, PRKCI, MTMR4, SPAST, MOB1B, MAP3K9, ADAM10, PPP6R3, TOMM70,
GSPT1, SELENOI, CRKL, TASOR2, PPM1A, ERCC6L2, CKAP5, RB1CC1, BPTF, GTF2I, CSNK1A1, EIF4EBP2, LMBR1, AMBRA1, TRRAP, KIF3B, MAP2K4, UBR4, MAP3K4, KDM4A, TRIM33, SEPTIN10, OSBPL11, RCOR1, ATXN1L,
EIF3A, SLC39A14, AHCTF1, SOS2, BCLAF1, RMND5A, GDI2, MAPK6, FBXW2, DICER1, AGO1, DHX32, PUM1, COPB2, FEM1B, CEP192, EXOC8, ATP7B, CAMSAP2, REV1, ZNF770, ADIPOR2, LSM14A, CSDE1, PCNT
